KRT8P48 (Homo sapiens): relations recorded in curated interaction databases

KRT8P48 interacts with TRIM25 (BioGRID) [PMID 29117863].